Bone marrow_CT2_plasma cell
Homo sapiens, Harmonizome dataset HuBMAP ASCT+B Augmented with RNA-seq Coexpression

Set type: cell type
Association: gene-cell type associations from curated genetic association studies
Measurement: association by various assays and literature curation

Genes (8):
- DERL3 (derlin 3)
- TNFRSF17 (TNF receptor superfamily member 17)
- SEC11C (SEC11 homolog C, signal peptidase complex subunit)
- CD24 (CD24 molecule)
- SDC1 (syndecan 1)
- CR2 (complement C3d receptor 2)
- CD19 (CD19 molecule)
- MZB1 (marginal zone B and B1 cell specific protein)
